# T62-Spleen Male 2W

Organism: Rattus norvegicus
Source: Enrichr library MoTrPAC 2023
Set type: genes responding to endurance training in rat tissues
Resource: https://motrpac-data.org/

Up-regulated or higher (6):
- AABR07065645.2
- Abhd4 (abhydrolase domain containing 4, N-acyl phospholipase B)
- mt-Nd5 (NADH dehydrogenase 5, mitochondrial)
- Pdcd1 (programmed cell death 1)
- Ttc39a (tetratricopeptide repeat domain 39A)
- Zfp84 (zinc finger protein 84)

Down-regulated or lower (10):
- AABR07065656.4
- Ifi27l2a (interferon, alpha-inducible protein 27 like 2A)
- Rpl21 (ribosomal protein L21)
- H2aj (H2A.J histone)
- AC117058.1
- AABR07034273.1
- F5 (coagulation factor V)
- Tpm4 (tropomyosin 4)
- Itprip (inositol 1,4,5-trisphosphate receptor interacting protein)
- AABR07065705.3
